Therapeutic Target Database, clinical trial target

Drugs by highest clinical status
Phase 1: AG-270 (inhibitor); AG-270

Function: Catalyzes the formation of S-adenosylmethionine from methionine and ATP. The reaction comprises two steps that are both catalyzed by the same enzyme: formation of S-adenosylmethionine (AdoMet) and triphosphate, and subsequent hydrolysis of the triphosphate.
EC number: EC 2.5.1.6
Class: AdoMet synthase family
Synonyms: Methionine adenosyltransferase II; Methionine adenosyltransferase 2; MAT-II; MAT 2; AdoMet synthase 2
Gene: MAT2A
Target: S-adenosylmethionine synthase type-2 (MAT2A)
